# carbohydrate:proton symporter activity

Organism: Homo sapiens
Source: Harmonizome dataset GO Molecular Function Annotations 2023
Set type: molecular function
Association: gene-molecular function associations from curated gene annotations
Measurement: association by literature curation

Catalysis of the transfer of a solute or solutes from one side of a membrane to the other according to the reaction: sugar(out) + H+(out) = sugar(in) + H+(in). (Gene Ontology, GO_0005351)

Genes (7):
- SLC17A5 (solute carrier family 17 member 5)
- SLC2A10 (solute carrier family 2 member 10)
- SLC2A9 (solute carrier family 2 member 9)
- SLC45A1 (solute carrier family 45 member 1)
- SLC45A2 (solute carrier family 45 member 2)
- SLC45A3 (solute carrier family 45 member 3)
- SLC45A4 (solute carrier family 45 member 4)

Link: http://amigo.geneontology.org/amigo/term/GO:0005351
